Organism: Homo sapiens
Source: Human Phenotype Ontology gene annotations

Genes with this phenotype in their diseases (1):
- PADI6 (peptidyl arginine deiminase 6): preimplantation embryonic lethality 2 (OMIM:617234)

Phenotype: Preimplantation lethality
It is estimated that about 40-70 percent of human embryos produced in vitro fertilization (IVF) and intracytoplasmic sperm injection (ICSI) are viable embryos, whereas others arrest at different early stages of development. The phenotype of preimplantation lethality is inferred if IVF and ICSI cycles fail because all of an individual's embryos are arrested at early stages of development.
Identifier: HP:0032479
Synonyms: Early embryonic arrest; Preimplantation embryonic lethality
Parent terms: is a Abnormal preimplantation embryonic development
